Organism: Mus musculus
Source: DIANA-TarBase v9

Targets supported by HITS-CLIP (3):
- Ago3 (argonaute RISC catalytic subunit 3)
- Cldn4 (claudin 4)
- Topors (topoisomerase I binding, arginine/serine-rich)

microRNA: mmu-miR-7238-3p
